RBAK (RB associated KRAB zinc finger)
Homo sapiens, ChEA3 tissue library, osteoblast

Content: genes co-expressed with the factor in samples of this tissue

Co-expressed genes (300):
SEC24B, AFF4, USP47, MTDH, RSPRY1, ZNF134, KMT5B, UBE3A, FHIP2A, CCNT2, BTBD7, UFL1, RAB6A, ZNF41, FKTN, ZMYND11, ARID4B, AKAP11, SOS1, PPP2R5E, CAMSAP2, LATS1, MAP4K5, CBLL1, AP1G1,
SENP6, SETD2, ZNF12, GTF2A1, SMC5, SCAF11, MORC3, UBR3, BRAF, LPGAT1, SPRED1, NIPBL, EDEM3, PLEKHA8, ZNF800, MAN1A2, SLC30A9, SOS2, YTHDF3, PHF20L1, MTMR9, ARMCX5, TRIP11, BMPR2, BPTF,
RAD17, RC3H2, LMBR1, STAM2, ZBTB21, ZNF25, GSK3B, PTAR1, ZXDB, NEMF, PJA2, ZNF398, PRKACB, SHOC2, FNDC3B, FBXO30, TAOK1, ZNF260, LEMD3, ATRN, KLHL20, HOOK3, PPP1R12A, PDZD8, RNF111,
RNF19A, USP42, BRD10, TRAPPC11, ARHGAP35, USP38, MARCHF7, EXOC5, ZBTB11, ZHX1, RSF1, ZMYM4, TNKS2, NUFIP2, TM9SF3, RALGAPB, DPY19L3, KLHDC10, KMT2E, CCDC186, KIF1B, CUL5, ATXN7, HYCC2, URI1,
CILK1, GPBP1L1, SIKE1, KIAA0232, ZDHHC21, DPP8, DNAJB14, ZNF449, OTUD4, ZNF112, PRKAA1, TMCC1, DDX6, LARP1B, LCA5, AMMECR1L, GNAQ, FBXO11, TMX3, HIPK1, KLHL9, SS18, BAG5, TMEM168, MINDY2,
MAPK6, PTP4A1, ATP11B, RGPD6, SECISBP2L, MON2, MAP9, CASK, ZNF354C, RAB3GAP2, CTTNBP2NL, CASD1, WDR47, HCFC2, MIA3, DICER1, SCYL2, LPP, UBP1, TRAF6, ZNF615, MICU3, MMGT1, DHX29, PAFAH1B1,
TM9SF2, RAB2B, CEP290, ABHD13, SGPP1, CLCC1, USO1, XPR1, SEC24A, GNG12, WDR26, ROCK1, KDM5B, TASOR2, FBXL3, ZBTB6, SLAIN2, SEC24D, MFAP3, COG3, ELMOD2, SGMS2, YAP1, SYNJ1, SLK,
CPEB2, ICE1, PDLIM5, TMEM181, NF1, ARB2A, JRKL, SLC37A3, PRR14L, RPS6KB1, ABI1, PRRC1, ZNF146, TMTC3, MED23, ANO6, TMEM117, PDIK1L, ANKRD17, CLOCK, SPOPL, TAF1, DOCK7, TMEM263, PPM1A,
FBXW11, SLC9A6, ADAM9, ZNF597, GPATCH2L, AAK1, JKAMP, MYSM1, MYO1B, VCAN, MAP2K4, TMF1, KLHL27, RNF139, ANKRD13C, RAB3GAP1, TMED7, ARFIP1, ZNF329, ENTPD5, KIF3A, BICRAL, ZNF770, RAB18, KIF5B,
WWP1, SCAF8, ZNF304, COG5, DNM1L, KRAS, ANKRD50, ZBTB1, FAM91A1, RUFY2, DAAM1, FBXO3, DCUN1D4, SRPK2, PUM1, ZNF275, IREB2, RNF6, SLC39A6, MIGA1, ATF6, SS18L1, IBTK, LMTK2, STRN,
EXOC8, FARP2, RPS6KC1, PGGT1B, ZNF542P, RP11-113D6.10, AMMECR1, WAC, ENDOD1, DDI2, RELCH, SEC31A, ATAD1, UTP14C, FEM1B, ZNF148, CCDC47, ZNF24, VPS36, NAP1L3, ZKSCAN2, CALU, PRKAB2, LYSMD3, MED13,
TJP1, ZNF287, NCKAP1, DNAJC3, CCDC6, MAML2, EVI5, VPS37A, ZNF616, MAPK1, RAPGEF2, FERMT2, MBNL1, ZNF155, OXSR1, KLHL28, AKAP9, UBE4A, STX6, ZNF518A, MIER3, TRMT13, AP4E1, TMEM131, ZNF189
